# mitotic spindle assembly (GO:0090307)

Organism: Drosophila melanogaster
Source: FlyEnrichr library GO Biological Process GeneRIF
Set type: genes linked to the term through PubMed papers that mention both

Genes (13):
- asp (abnormal spindle)
- Cdk7 (Cyclin-dependent kinase 7)
- Chro (Chromator)
- CYLD (Cylindromatosis)
- east (enhanced adult sensory threshold)
- Klp10A (Kinesin-like protein at 10A)
- Mms19 (Mms19)
- Mps1 (Monopolar spindle 1)
- msps (mini spindles)
- Mgtor (Megator)
- mud (mushroom body defect)
- Pp1-87B (Protein phosphatase 1 at 87B)
- SAK (Sak kinase)
